# Hydrops-lactic acidosis-sideroblastic anemia-multisystemic failure syndrome

Organism: Homo sapiens
Source: Orphanet rare diseases and associated genes

A rare mitochondrial disease characterized by prenatal complications including oligohydramnios, fetal growth restriction, hydrops, and anemia, followed by severe lactic acidosis, hyaline membrane disease, pulmonary hypertension, cardiac anomalies, liver dysfunction, urogenital abnormalities and progressive renal disease, seizures, thrombocytopenia, and sideroblastic anemia resulting in multisystem organ failure and death shortly after birth. Less severely affected patients surviving the neonatal period and showing sensorineural hearing loss and developmental delay have been reported.

Associated genes (1):
- LARS2 (leucyl-tRNA synthetase 2, mitochondrial): candidate gene tested, (not yet assessed) PMID:26537577

Identifier: ORPHA:528091
Parent terms: is a Mitochondrial disorder due to a defect in mitochondrial protein synthesis
